Organism: Homo sapiens
Source: Harmonizome dataset Allen Brain Atlas Adult Human Brain Tissue Gene Expression Profiles
Set type: tissue
Association: gene-tissue associations by differential expression of gene across tissues
Measurement: gene expression by microarray

High expression (1086):
PPP1CA, BSPRY, UPB1, BATF, LINC01551, TBC1D10C, TMEM45A, BCR, RIC8B, PTPN5, DKK3, NR1I3, SLC9A7, PPP1R1B, ZWILCH, PWWP2B, ADISSP, RASGRP2, PPP1R1A, PDPK1, CCDC88C, KHDC1L, ADORA2A, HTR4, PLEK,
SMOC2, B3GNT2, COCH, OAF, TOMM70, KRTDAP, ANKRD20A11P, CDIN1, DACH1, FLRT1, RAP1GAP, TMEM158, ULK1, OBSCN-AS1, YPEL1, CNMD, SYNDIG1L, SBSN, MAN2B2, PNLDC1, RPF1, DGAT2, PRR19, KLF5, MZT1,
LPL, TK1, DGKB, ADCY3, PDZD2, SH3RF2, GAR1, FNBP1L, APOC2, GPR6, FBXO46, ADAMTS19, PASK, C6orf141, LINGO3, PHLDB3, METTL8, TDRD12, PGAP6, TNIK, TYR, RASD2, SPATA1, RGS14, TMEM131L,
STRIP2, FAM95C, FTCD, DDO, RACGAP1, GPR52, TRIML2, MMD2, CFAP68, ADCY5, EML1, SH2D5, TLE4, RARB, ZNF516, PPP1R7, PNMT, DACT2, MIEN1, MAP3K14, ARPP21, ABLIM2, RGS20, SFN, PDE1B,
EYA1, NUDT1, KREMEN1, RAD54L, SLC34A1, NSG2, HEY1, ALDH2, FOXO1, FOXP1, AGFG2, ANO3, SIK3, LRP3, PPP2R2A, METTL9, CA12, GPAT2, SLMAP, ALG9, ENDOU, ZNF732, ADAMTS3, ZNF93, LINC00239,
NT5C3B, MN1, LOC399815, PENK, ARHGEF17, MXRA7, DRD2, PDGFRL, HS3ST5, CYP46A1, SEM1, ONECUT2, ACR, RGS9, OSBPL8, SLK, WNT6, EEIG1, NCDN, TMEM94, ERICH4, KCNAB1, SIRAL1, PCP4L1, HSPBP1,
FAT3, ASPHD1, LRPAP1, GRM3, DRD1, CXCL1, PARS2, MTHFD1, DRD3, PPP3CA, GTF2H5, RPSAP9, GNG7, NDUFAF8, LOC283701, MAPK4, RBM20, CHST15, ONECUT3, JCAD, FAM162A, NQO1, HSD17B6, SIPA1L1, DIO3OS,
RPSAP15, ST8SIA3, YJEFN3, PPP1R9A, NNAT, DOCK11, ADRA2C, PDE10A, MEIS2, INTS7, RNF7, PMEPA1, SELENBP1, DHRS4, TESC, KCNIP2, ME3, RNF5P1, CORT, ATP2B1, FHDC1, INPP5A, HRAS, GNAL, BBS2,
ECI2, ENTPD3, TLNRD1, ASAP2, PRB2, RGS2, STOM, DIAPH1, SSBP4, SFTA1P, ZNF467, ITGB1BP1, DGKI, C8orf48, ADAM12, DTNBP1, LAMP5, POU3F1, UBE3D, DCLK3, GPR88, NUCB2, PCNT, ACTN1, KPRP,
KLB, DDIT4L, HACD2, KDM3A, NPY5R, PTPN7, CARNMT1, EGR2, LRRC10B, B3GALT5-AS1, BAIAP2, ECPAS, MERTK, MRC2, TPBG, SOWAHA, LDAH, POLR3B, NPPB, ZNF710, FBXL16, SLC4A3, FLJ44635, PHACTR1, CDH11,
MPRIP, MAPKAP1, LRRC43, GPR155, NETO2, RPS6KA5, ARAP2, CFAP96, RPS27, HEXB, UCHL3, TPD52L1, IL17RA, ADGRV1, AMZ2, MLF1, ITGAE, SNTA1, CD8A, IDH2, KCNH4, CDR2, DDX54, BMP6, FBXO3,
KCNJ1, SNN, ACRV1, NOB1, TEX15, TECTA, MACROD2, WIF1, RLBP1, SYNPR, IKBIP, KCNA4, PRDM16-DT, LINC00319, TBL1Y, NRN1L, DLX6, KCNK2, GP1BB, FAM171A1, STRN, CDHR1, UBQLN4, WNT2B, PTGIS,
C22orf31, ARPP19, PRB1, NDUFS3, CCN1, RNF150, SLC25A23, PLPPR1, ABHD1, TP53BP2, BATF3, IVNS1ABP, GAS2L2, KCTD17, CYP4F35P, FAM168B, SCN4B, PDE7B, PDYN, CTXN1, UBR7, FZD2, G2E3, TMEM44, DAW1,
DGKH, CALCOCO1, IMPA2, SORBS1, TRMT61A, DIAPH2, MAN1A1, ANKRD34B, PPP1R16B, TRIM71, CORO7, DUSP23, TPT1P9, LOC400684, RIDA, CNTNAP3P2, WFDC2, USP25, IDNK, GALNT1, SDS, WBP1, LRRC37A6P, RIPPLY3, CCDC39,
RYR3, GABPA, LDLRAD4, TPT1P4, BCL11B, VSIG1, MYB, CAP1, CCDC47, HABP4, ARMH1, TAC1, PCDH10, ACTN3, ANGEL2, IFT43, KLF15, SERTAD4, PRMT8, MOB3B, SLC25A37, HTR1D, APOC1, PLB1, CHP2,
GRIK4, KLHL13, LOC100289058, SNX27, ZMAT2, SAT1, ACTR3C, EDEM1, POU3F3, P2RY1, AMPD2, CREM, HEMK1, SLC32A1, ACVR1C, CEP126, RAPGEF1, LINC00342, ACTN2, ANGPT2, SLC30A4, CFTR, VIM, GSTM2, TNNC2,
GABRA4, RPS19, RSPH1, OTUD4, DENND1B, DBF4, LRRC56, PNO1, C2CD2L, MSH3, CCDC196, ADK, CACNA2D3, IGFBPL1, RHPN1-AS1, TMEM272, RPS2P32, ALG8, ANKRD20A9P, FTL, EDN1, CTTNBP2, LARS2, C3orf52, DBN1,
INF2, SLC25A18, KLHL25, SYTL5, GSTM5, GPC5, NIPAL1, PCNX1, PCP4, TBC1D26, METRN, RPS20, DOCK4, ZSCAN5A, LRMDA, CPNE5, ZNF473CR, PRELP, TRAF5, LOC440084, GSTM2P1, TTC22, RCN1, ZC3H12C, GUCY1A1,
ANKRD37, PRKAG2, RHOJ, CRYBG3, CLVS1, H1-9P, DCX, ALPK1, PPP2R2B, DLC1, ZBTB24, NBPF22P, F12, CORO2B, PPIL6, IGSF5, THBS3, CABLES1, CCM2, RDH10, EIF1, ADA, ARL2, GNG5, CNTNAP3,
SPMIP6, GPR149, HTR6, DECR1, GCLC, IGSF11, CHMP3, SLITRK2, LYAR, JADE2, NFATC2, DNAH6, CHEK2, TMEM50A, PRKCH, MECOM, HTR3A, RUNDC1, GPR27, SAXO4, HES4, KIF24, KCNJ5-AS1, C5, PLIN2,
KLF8, INHBA, LOC643923, CD58, ANKS1B, SRM, TLE1, CDC40, DENND1C, RESP18, TMPRSS5, ALDH1L1, GPR63, TRIM49, NOG, PTGR2, OTOF, CCDC78, WWP1, SRGAP1, ETNPPL, KL, CDH1, LOC100131532, RNF32-DT,
DNMT3A, PELI1, NR1H3, TCAF1, PATE2, LOC729683, PTPN11, HPCA, KRT7, CWC27, FLACC1, DNAH2, SLC1A2, MPST, SCIN, ALDH7A1, ANKRD20A13P, TBX15, KTN1-AS1, ABHD12B, S100PBP, LOC389834, PEAK1, EEF1A1P24, RPS2,
FBLN5, H2BC12, NPAS4, USP37, MGC45800, SFTPD, EFR3B, RHBDF1, CFAP184, TEF, COL1A1, ANKRD20A8P, HYDIN, KIF22, EEF1A1P9, ABCA1, VRK1, RYR2, C10orf67, ANKRD20A3P, ANKRD13A, ANKRD45, SIX3, TRAIP, GTF3C6,
ZC3HAV1L, TTC12, OPN4, RABEPK, SMPD3, PLA2G10, VLDLR, ZNF615, RANGRF, DRC11, CAVIN4, PIANP, ACTR3B, SERPINI2, TRERF1, EGR4, SOX9, EMX2OS, DHRS4L1, TMEM219, GPR139, MYO10, NDUFS8, RPLP1, MRPL35,
RBBP7, PLBD1, LRP4, GRAMD2A, SPRED1, DOCK7, ANKRD20A5P, WDR86-AS1, RAB40B, STIM1, GPR137B, SOX1, UBIAD1, PACS1, LOC148430, SMAD3, TMEM120B, ALKAL2, RIMS4, LIMD2, WWC1, TMEM91, SH3YL1, FRRS1L, SNRPA,
USP2, GAD2, ARMC9, POTEI, NOS1, PDLIM7, GSTO2, TCTN3, GSKIP, BRI3, PRXL2C, SNF8, LOC100129781, ARPC3, WDHD1, RRP1B, ACTR3BP2, LOC100294033, THRA, SPATA13, SEZ6, ECD, RPSAP52, ATP13A3, LZTS1,
NEDD4L, C11orf97, WNT10A, RAPGEF3, VWDE, FKBP1B, FBLN1, ARMC2, LRRN1, SORBS2, LOC344593, FLJ38668, LOC644563, ALB, RGS7BP, B3GLCT, SORCS2, KLHL2, WIPF3, TRIQK, RTL5, CHMP2A, SLC6A12, LOC729859, FIG4,
KRTAP10-5, RXRG, IGSF22, MORN5, TCTN1, LRP12, TANC2, MAP3K5, HRH2, JAKMIP1, TNFSF13, MAT1A, PRR7, ROBO2, LOC100147773, GSG1L, DRC10, TDRP, KLHL35, PPP1CB, HKDC1, TBL1X, ALKBH8, SGK3, ZSWIM6,
MYO9A, OBSCN, ACAA2, GUCY1A2, BLCAP, ELMOD1, CACNA1H, KIRREL3, KIAA0753, FRA10AC1, PRKD1, OVCH1, TAS2R1, ANO2, RNF5, PRKD2, GLG1, PYROXD2, SMIM15, CISD3, DRAXIN, RERG, GGTA1P, TERT, LOC646999,
RPSA, IL17D, LINC02249, ZNF432, OPALIN, CHMP1B, TTYH1, CYBC1, FAS, NR2E1, BCL2L10, CHRDL1, SPEG, PHLPP1, LRRC7, NECAB2, CALHM6, DNAI1, SLCO1C1, RINL, KCTD1, FAM133B, PYCR1, PRODH, DPY19L3,
CACNG1, MARK4, CCDC106, SACK1D, CRABP2, GINS3, PRKCD, FKBP1A, ROPN1B, TRIM66, ALDH3A2, CDK17, RPRML, ARSL, TENT2, KIRREL2, LPIN2, HIF3A, ASIC1, ADHFE1, GPR158, SPRY1, FTCDNL1, ALDH6A1, DCC,
LTB4R, ERLIN1, PABPC1L, ACADS, TMCO4, PSMA3-AS1, CDK19, LAMB2, NCAPG2, BAHD1, ANKRD30BL, NHLH1, CYLD, DNAJC25-GNG10, CCDC7, MSANTD1, VAV1, KIF19, IGF2BP3, SSR2, ZNF682, MBD2, APOE, SERP1, RTTN,
ABHD17C, SMARCD1, PSMC3, ZNF883, CALB1, TOMM34, ZFP69, LRP6, TMT1A, FAM78A, AKR1C3, CNR1, DLX5, HMGB2, ISLR2, SLC2A4, LRTM2, FGFBP2, BCAR3, MYLIP, HACD4, RUNX1, KCTD4, TRMT10A, MYOT,
TBC1D8B, POU2AF3, LTBP1, CMPK2, SCARB1, PLK2, SH3BGR, CENPO, YARS1, CFAP70, TRIM51EP, LINC00632, NLGN2, MARCHF10, HLCS, GPT2, VAX1, SMARCD3, EP400P1, ZNF469, CRELD2, EPB41L2, C6orf118, CCNY, CFAP251,
TDRD5, AKNA, S100Z, TMEM184A, DMKN, CHEK2P2, BEST1, CENPK, LNP1, DHRS3, FGFR3, GVINP1, ZBTB47, TCTN2, GNB2, DTWD1, AUTS2, NIN, CHMP4A, BCAN, PHF20L1, PARP11, PRKCB, R3HDM4, GPR143,
DAPK1, EHMT2, SESN3, ERMAP, BST2, FHOD1, SPEF2, MLLT3, TBCD, SHB, DENND11, CYP1B1-AS1, MORN2, TANK, PMM2, CERCAM, EIF4A1, HTR2C, BBOF1, PON2, MYL6B, TTC21A, FAR2, RBM19, SGIP1,
SF3B2, NR4A1, LCA5L, NDST3, RPS6KA2, SETD3, NCAN, VILL, CCDC122, MSRB1, REM2, GREM1, SEC14L1, PLGRKT, GSTM1, CST3, ERF, AKAP5, DPP6, NENF, UGT2B17, EIF4E3, WARS2, CAMKV, GDF15,
MPPED2, EIF2D, ASPHD2, CFAP210, GSTM3, ABCC11, TBC1D28, WNT8A, TRIM51G, KICS2, ANKRD20A7P, LPGAT1, RPS25, LRATD2, ZNF106, NPAS2, ANKRD19P, RALGPS2, ERBB4, SAYSD1, LOXHD1, KIAA0930, WDR31, F11R, LINC02716,
PC, ZMYND10, KCNN3, NPR1, PHF21B, B9D1, FDXACB1, CLDN12, LMO7, POTED, PTGDR, PNPLA7, CDK6, ZNF649, C1QTNF4, DUSP14, ANKRD36BP1, MYO6, AARSD1, FAM149A, ZNF705D, SPAG8, EQTN, PHGDH, MLC1,
EPHA7, MINDY4, GRID1, GINS2, ADCY9, WDR27, RGS8, PSMC3IP, MAPKAPK5, FAM95B1, CNPY2, GAS7, SIRT3, RUNX1-IT1, MTFR1L, GRB10, DERL2, PLEKHA6, IER3, NSUN3, SLC25A5-AS1, ACOX2, SLC25A30, SUN3, CEBPA-DT,
MFGE8, GADD45A, PARD3, HCFC1R1, CMKLR2, CDH6, BPNT1, RRP7A, HPR, PTPDC1, TEDC1, C4orf50, TMEM67, CACNA1E, PLPP3, LRRC36, CASP9, IFT38, CIART, EFHC1, ZC2HC1C, CETN4P, PRR23B, TMEM231, TAL2,
MIR9-1HG, F3, HSPH1, EP400, SIK2, FER1L4, AQP4-AS1, MSH2, ZFP69B, ENO1, ADAR, SNORD81, RBP4, NCEH1, RANBP3L, HSP90B1, AIFM2, LRRTM3, PTPN13, FAM184B, NPHP1, BTG3, TDRD9, TAPT1-AS1, PDCD4-AS1,
ICMT, ALDH4A1, H2AJ, NEXN, MIR9-2HG, SF3B6, FYRD1, FGF13, NMI, RASL10B, PLCB2, DYDC2, FZD4, MGAT4A, RPS6KA6, VCPKMT, FOSB, LINC00158, PDCD11, PLIN5, SEC13, PDGFRB, EPCAM, OCIAD2, TMEM254,
TUSC3, PLA2G7, DNAAF11, ODAD4, RHOBTB3, PTPRN2, GAS1, EIF4A1P6, RCAN1, BTBD19, FAM120A

Low expression (510):
C1orf174, LSM11, MAPK8, CDADC1, TMEM65, CHP1, EPDR1, TCERG1L, NOS1AP, KCNJ6, BEAN1, AHNAK2, CHST8, SMPDL3A, PDP2, ELAVL4, MAP1LC3B, SSH1, RMC1, GPR68, BCL9, PRKAR2A, ADRA2A, PGAP4, MYO16,
CISD2, EFR3A, CKAP4, RNF182, PALM3, PRELID3A, PPM1E, RAD51C, OXR1, ADCY8, SLC25A36, INSIG1, CIMIP2A, CNOT11, FAM241A, TRPC5, MAST1, SLC7A6, ONECUT1, SEPTIN6, NGLY1, CDC42, GFM1, CNTN1, PRKACA,
PTPRU, AIG1, KLF11, TMEM267, SEC61A2, CLCN6, KPNA5, YPEL4, STAM, ZNRF2, SLC43A2, OTULINL, CA13, BICD1, FLT3, RTBDN, SC5D, WDR75, TMEM169, CRACD, ATP11B, TTPAL, SIDT1, CTHRC1, PPM1L,
GNG13, MFN1, RANBP6, SLC20A1, ALDH1L2, GTPBP10, BBC3, VSNL1, RET, INAFM1, PODXL2, TP53I11, SYT13, PIAS3, EMB, DLG5, ELAVL2, DAAM1, SPMIP5, ABCA5, TSC22D2, NAP1L3, CA10, AP1M1, TSPAN33,
NALF1, C9orf72, SEZ6L, KCNK12, AFF2, CCDC184, C1QTNF12, ZNF660, APOL2, CDS2, FBXO27, LOC100268168, RANBP17, IRF2BPL, SLC50A1, WNT5A, ANTKMT, PITPNA, GABBR2, JMJD1C-AS1, ZDHHC21, EBPL, SNX14, PAFAH1B2, GRPEL2,
SLX1A, RWDD2A, PIM1, SMYD2, NAP1L5, MAGI3, IGFBP3, PPIP5K2, CAMK2D, TMEM108, WDR55, IFITM10, KCNK9, TCEAL1, LRFN2, LRFN1, PIK3CD, MAP2K6, GRP, RAB37, UBE2Q2, MNMIP1, SLC9B2, FAM220A, MFSD6,
GALNT9, GOPC, MYRIP, EEA1, TUBA3D, FRS3, MAP1B, CD6, BPNT2, NAA40, EIF4E1B, ZNF681, MYL7, PRR3, BLVRA, BTBD3, LDLR, ELOVL6, PACSIN2, STRIP1, PCYOX1L, TUBB7P, ASNSD1, CNTN6, KNDC1,
RAB14, METTL15, SLC2A6, TLX2, TM6SF1, ENPP5, SLC6A15, BDNF, AMPH, LINC01011, ACOT9, KRT86, RUSC1, CCDC186, ASB13, TBC1D9, SHC1, STMN1, RCCD1, IGDCC3, MRPL42, CLMP, DAB1, HAPLN4, HDAC9,
ST8SIA1, ANKRD34C, HDAC5, ITPRIPL1, GPHRB, CADPS, HIVEP1, TUFT1, PPP3CC, SIN3B, TLE6, FNDC10, CPEB1, SNCB, TUBB3, PLCXD3, CXXC5, UBA1, SEPTIN9, SPIRE1, TPO, ZNF33B, COL21A1, SEC14L4, SH2D3C,
EPS15L1, CYP51A1, SLC29A4, TRPV2, YWHAQ, LIN52, RASGRF1, RFX5, RUFY2, IQSEC3, NFU1, MAP1LC3BP1, FUT1, ATP1A3, ALS2CL, CORO1C, RAD51AP2, GPSM1, RARRES1, VPS8, ANKRD9, KCNC4, EAPP, CHAC1, TOM1,
LINC00205, RASA1, FDFT1, ZNF333, NQO2, TEN1, IRAK1, MAGIX, AQP11, CAMK2N2, GOLM1, GNAI1, ZYX, CDKN3, RHOF, PHYH, NANOS3, TTC9C, SLC27A4, SNAP91, TRIB3, FITM2, NRN1, SRGAP3, RNF168,
STX12, EIF4G2, TBCCD1, GNG2, RNF149, DKK1, MADCAM1, CAMK2G, TUBA4B, SLC7A1, BPGM, LOC729164, PPM1J, STRAP, PSMG1, TUBB4B, CELF6, VCP, TCEAL7, GAN, RDH11, SCPEP1, CCIN, GRIA4, RANBP1,
FAHD1, UBE2QL1, HOMER2, MORF4L2, TMX4, CACYBP, CCDC136, SERPINB9, SUSD6, RAB23, ATP1B1, PPP1R17, TUBAP2, SNX30, SLC25A32, SNX10, YIPF5, PKIB, ATP6V1A, GFER, SNX16, RPH3AL, KCNJ3, FEN1, UBQLN1,
GRIN2D, FCRLB, MTMR4, HSD17B7, SMIM14, TUBB, GPX1, EFHD2, SHOC2, DSTN, EEF1E1, PSMD12, RSPO3, GPAT3, HPCAL1, INSIG2, MYC, TMSB15B, UBE2E2, SCGN, FAM241B, PEX3, SMC2, PPP5C, TBK1,
GNAS, MLLT11, C7orf25, EEIG2, BTN3A3, ESYT1, RHOV, CDH18, TCEAL9, TCEAL3, PSMD13, RPL13P5, SMAP1, TUBA1B, AVEN, XXYLT1, ALDH1B1, TMIE, ZDHHC14, CBX3, ANKRD46, KCNK3, DPY19L1, LRRC74BNL, CLUL1,
SLC37A4, MAP1LC3A, ARL4C, INKA1, STRADA, PTS, SMIM29, ACYP1, SHD, CYP21A2, MARK1, TSPAN1, CCDC177, COMTD1, LNPEP, PLPP7, NAP1L2, OS9, LRRC2, IFI27L1, SHMT2, RNF19A, KLK7, MYO15A, PIK3CA,
VPS36, SORL1, CERK, SLC67A1, TUBA4A, KRT31, MARS1, TRPM3, SLC35C1, SPRY4, ASL, ARRB2, TBPL1, CD83, SLC6A17, TMEM97, GOLPH3L, DPY30, DUSP13B, CLASP2, GCAT, GRM2, NREP, TUBA1C, TRPC1,
FKBPL, SKAP2, VOPP1, NAPB, AUNIP, KLF12, YWHAH, MINPP1, MTMR9, LOC730101, GPR161, SENP5, TFR2, NWD2, PAICS, LIMK1, LNPK, STMN2, PRPH, ABCA7, KIF23, PGBD2, ARID3A, SACM1L, MAST2,
CBLN2, PDIA2, FREM1, CORO2A, SHANK1, ANK1, GNAI3, FLOT1, ATF2, PRDX2, SPTBN5, LOC100131471, CDPF1, FKBP4, NAB1, RNLS, SKIC3, STXBP1, PAQR7, C1orf226, NANS, DCUN1D5, PSMC1, CCNF, CHD5,
ACAT2, ATP6V1B2, PSMD5, RAB1A, SKP2, MYG1, POFUT4, LRRC75B, UBE2F, PABPC1L2A, SPHAR, LOC613038, NAPA, HDHD2, PANK1, LGI2, HSD17B11, RNPS1P1, CREB3L3, ATP8A2, HSPA4L, RASA3, RSL24D1, PCDHA3, TRIM32,
LOC344967, INTS1, ESYT3, SNX4, TPGS2, NOL3, SLC29A4P1, ATP13A2, DERL3, ZSCAN16

Gene set: head of caudate nucleus, left
